# Familial expansile osteolysis ORPHA:85195

Organism: Homo sapiens
Source: Enrichr library Orphanet Augmented 2021
Set type: genes associated with a disease
Resource: http://www.orphadata.org/

Genes (101):
AGR2 ANXA4 APOBEC1 ARL14 B3GNT3 BAIAP2L1 BARX2 BICDL2 BNIP5 C19orf33 C1orf115 C9orf152 CBLC CD9 CDCP1 CDH1 CDS1 CDX2 CEACAM5 CEACAM7 CGN CHMP4C CLDN23 CLDN3 CLDN4
CLDN7 COXFA4L3 CRB3 CXCL16 CYP2S1 DSC2 EHD4 EHF ELF3 ELOVL7 EPS8L3 ESRP2 F11R FA2H FAM3D FUT3 GCNT3 GJB2 GPR160 GUCA2A HNF4G IL22RA1 KIAA1671 KRT20 LAD1
LAMA3 LIPH LLGL2 LSR MALL MAPK13 MARVELD2 MEP1A MPZL2 MST1R MUC13 MUC17 MUC2 MYO1A MYO1E MYO5C NEURL3 NIPAL1 NR5A2 OVOL1 OVOL2 PHGR1 PIGR PLS1 PPARG
PPP1R14D PRR15L PRRG2 PTK6 RBM47 S100A14 SACK1E SCNN1A SGPP2 SLC41A2 SPINT1 SPINT2 ST14 SYNGR2 TFCP2L1 TFF1 TMEM238L TMEM45B TMEM51 TMPRSS2 TNFRSF11A TRIM31 TSPAN15 UGT1A10 VAMP8
ZG16B
